Disease: Retinal arteriolar tortuosity
Species: Homo sapiens
Database: DisGeNET, all sources
UMLS: C1843517
Class: Finding

Score 0.1 to 0.3 (23):
ARVCF COL4A1 COMT ELN GP1BB GTF2I LIMK1 LRP5 MT-ATP6 NDP NOTCH3 RFC2 RREB1 TBX1 HIRA UFD1 CLIP2 FZD4 BAZ1B GTF2IRD1 SEC24C TBL2 JMJD1C
